organofluorine metabolic process
Homo sapiens, Gene Ontology annotations

The chemical reactions and pathways involving organofluorine compounds, as carried out by individual cells.

Identifier: GO:0090346
Parent terms: is a organohalogen metabolic process
Aspect: biological process
Evidence codes: IDA direct assay

Genes annotated directly (2):
- CYP2C9 (cytochrome P450 family 2 subfamily C member 9): involved in, IDA PMID:19448135
- POR (cytochrome p450 oxidoreductase): involved in, IDA PMID:19448135
